Organism: Pseudomonas aeruginosa PAO1
Source: Gene Ontology annotations
Aspect: molecular function
Evidence codes: IBA biological aspect of ancestor

Genes annotated directly (1):
- rnpA (ribonuclease P): enables, IBA

GO term: 3'-tRNA processing endoribonuclease activity
Catalysis of the endonucleolytic cleavage of RNA, removing extra 3' nucleotides from tRNA precursor, generating 3' termini of tRNAs. A 3'-hydroxy group is left at the tRNA terminus and a 5'-phosphoryl group is left at the trailer molecule.
Identifier: GO:0042781
Synonyms: 3' tRNA processing endoribonuclease activity; 3' tRNase activity; tRNA 3' endonuclease activity
Parent terms: is a tRNA-specific ribonuclease activity; is a RNA endonuclease activity producing 5'-phosphomonoesters, hydrolytic mechanism
